Organism: Rattus norvegicus
Source: Rat Genome Database disease ontology annotations
Evidence codes: ISO sequence orthology

Genes annotated directly (2):
- Gjb2 (gap junction protein, beta 2): ISO from CTD; ISO from OMIM; ISO from ClinVar PMID:10049954; 1 more
- Gjb4 (gap junction protein, beta 4): ISO from ClinVar PMID:17259707

Disease: autosomal dominant nonsyndromic deafness 3A
An autosomal dominant nonsyndromic deafness that is characterized by prelingual, high frequency hearing loss and has material basis in mutation in the GJB2 gene on chromosome 13q12.
Identifier: DOID:0110564
Synonyms: autosomal dominant deafness 3A; AUTOSOMAL DOMINANT NONSYNDROMIC HEARING LOSS 3A; DFNA3A
Parent terms: is a autosomal dominant nonsyndromic deafness
